# RBFOX2

Organism: Homo sapiens
Source: miEAA, miRTarBase mature

microRNAs (73):
hsa-miR-6770-5p, hsa-let-7c-5p, hsa-miR-3163, hsa-miR-6795-5p, hsa-miR-7154-5p, hsa-miR-3174, hsa-miR-6780a-3p, hsa-miR-1253, hsa-let-7g-5p, hsa-miR-548n, hsa-miR-3133, hsa-miR-186-5p, hsa-let-7d-5p, hsa-let-7f-5p, hsa-miR-4458, hsa-miR-1910-3p, hsa-miR-98-5p, hsa-miR-449b-3p, hsa-let-7a-5p, hsa-miR-4650-5p, hsa-miR-7109-5p, hsa-miR-6885-5p, hsa-miR-367-3p, hsa-miR-328-5p, hsa-miR-6854-5p,
hsa-miR-92b-3p, hsa-miR-6806-3p, hsa-miR-320d, hsa-miR-106a-3p, hsa-miR-3148, hsa-miR-6511a-5p, hsa-miR-4500, hsa-miR-4676-5p, hsa-miR-9-5p, hsa-miR-628-3p, hsa-miR-3714, hsa-miR-575, hsa-miR-548e-5p, hsa-miR-432-5p, hsa-miR-4729, hsa-let-7e-5p, hsa-miR-30a-5p, hsa-miR-203b-3p, hsa-miR-7111-3p, hsa-miR-3928-5p, hsa-miR-6887-5p, hsa-miR-630, hsa-miR-4326, hsa-miR-25-3p, hsa-miR-6768-3p,
hsa-miR-136-5p, hsa-miR-6881-3p, hsa-miR-1294, hsa-miR-202-3p, hsa-miR-921, hsa-miR-4272, hsa-miR-4484, hsa-miR-6074, hsa-miR-363-3p, hsa-let-7i-5p, hsa-miR-32-5p, hsa-miR-548l, hsa-miR-637, hsa-miR-8060, hsa-miR-548an, hsa-miR-432-3p, hsa-miR-6858-3p, hsa-miR-4755-3p, hsa-let-7b-5p, hsa-miR-92a-3p, hsa-miR-498-5p, hsa-miR-651-3p, hsa-miR-3923
